# Myxoma-spotty pigmentation-endocrine overactivity

Organism: Homo sapiens
Source: Enrichr library Rare Diseases AutoRIF ARCHS4 Predictions
Set type: genes associated with a disease
Resource: https://amp.pharm.mssm.edu/geneshot/

Genes (200):
ABCA2, ABCD1, ABR, ACADVL, ACAP3, ACSL1, AGAP3, AGPAT3, AKT1, ALDH4A1, ANAPC2, ANXA11, ARAP1, ARHGEF10L, ARHGEF11, ARHGEF2, ARL8A, ARSA, ATN1, ATRN, ATXN7L3, BCL2L2, BCL3, BTBD2, CAMKK2,
CAMTA2, CAPNS1, CD81, CDC42BPB, CEBPB, CENPB, CHMP4B, CHPF2, CIC, CLCN7, CLPTM1, CTDSP1, CTIF, CTSF, CTSZ, DGKZ, DNAJB2, DNAJC5, DNM2, DPP7, EFHD2, EHBP1L1, EHD1, ELL, EML3,
ENG, EPB41L3, EPHX1, ESRRA, FBRS, FBXW5, FCGRT, FLII, FOSL2, FOXO4, FURIN, GAA, GAK, GAS2L1, GAS7, GNAI2, GNB2, GRAMD1A, GRINA, GRN, GSN, H6PD, IL13RA1, INF2, IQSEC1,
ISY1-RAB43, ITM2B, ITPK1, KIF1C, LAMP1, LRP1, LRP10, LYNX1, MAFK, MAN2B1, MAN2C1, MAOB, MAP3K11, MAP7D1, MAPK8IP3, MAPKAPK2, MEF2D, MGAT1, MGAT4B, MGLL, MGRN1, MINK1, MVP, MXD4, MYH9,
MYO18A, MYO9B, NACC2, NAGLU, NAPA, NCOR2, NDST1, NFE2L1, NINJ1, NUCB1, OGDH, OGFR, PACSIN2, PC, PFKFB3, PIP5K1C, PLEKHM2, PLEKHO2, PLXNB2, PLXND1, PNPLA6, PPARD, PPP1R12C, PPP1R9B, PPP3R1,
PPP6R2, PRKACA, PRKCD, PSAP, PTPN23, PXDC1, RAB35, RAB5B, RAB5C, RALGDS, RAPGEF1, REXO1, RIPOR1, RNF19B, RPS6KA4, RUSF1, RXRA, SBF1, SBNO2, SCAF1, SDF4, SELENOP, SH3BP5L, SIRPA, SKI,
SLC38A10, SLC66A2, SORBS3, SPSB1, ST6GALNAC6, STAT6, STIM1, STK40, SUN2, TAOK2, TBC1D2B, TBC1D9B, TCIRG1, TEF, TFE3, TGOLN2, TICAM1, TLN1, TMBIM1, TMEM127, TMEM259, TMEM63B, TNFRSF1A, TNIP1, TNK2,
TNS2, TNS3, TOLLIP, TOM1, TOM1L2, TPCN1, TPP1, TRIM8, TSC22D4, TYMP, UNC93B1, UPF1, USF2, VASP, WBP2, WDR81, WDTC1, ZBTB47, ZC3H7B, ZDHHC5, ZER1, ZNF710, ZNF865, ZSWIM8, ZYX
